# Micropinosome

Organism: Homo sapiens
Source: Harmonizome dataset COMPARTMENTS Text-mining Protein Localization Evidence Scores 2025
Set type: cellular component
Association: protein-cellular component associations from automated text-mining of biomedical literature
Measurement: association by text-mining

A membrane-bounded, uncoated intracellular vesicle formed by the process of micropinocytosis. (Gene Ontology, GO_0044353)

Genes (181):
BLTP3B, SWAP70, RAB5A, RAB4A, ARF6, MOK, OCRL, ANKFY1, PHETA2, APPL2, MYO1F, RAB11A, MYO1E, EEA1, FAM174A, TSPAN7, SCART1, DNM2, PM20D1, GDI1, KLRC1, KLRD1, GDI2, MYO1A, RAB34,
GIT1, PHETA1, OTC, INPP5B, MYO1B, SH2B3, TBC1D16, BLTP3A, JPT2, PACC1, CAV1, CLTCL1, MEGF6, PIK3C3, SCARF2, CCR5, CLTC, HYDIN, LAMP1, HLA-E, FGD6, MCOLN2, MCOLN1, APPL1, PIP5K1C,
PIKFYVE, NPC1, DEF6, RASEF, PLEK2, MCOLN3, CD300LB, PLEK, MTMR6, LSM12, SYK, FARP2, RAET1G, ATG16L1, RAB8A, SLC38A7, GMFG, RFTN1, C1D, HCST, IGF2R, WDR81, SUCO, RAB5B, CXCR4,
NLRP14, TNN, SIGLEC1, HRAS, ATG5, TFRC, SLC38A9, RAB22A, WDFY2, AOAH, FGD5, AKT1, FBF1, CRACR2A, GOLPH3L, TPCN2, CNPY3, EHD1, CDC42, HOXA7, DHX33, COL22A1, AMPH, TBC1D2, SLC66A1,
FGD4, TYROBP, TLR4, AQP12A, IQGAP3, MICALL1, MIA, ASPM, TECPR1, TRAPPC4, COL6A6, SNAP91, MREG, RAB20, CD63, SNX18, KCNK6, MYO1D, EGF, ARHGAP1, MFSD8, PIK3CG, OSBPL2, TPCN1, ESYT2,
CD4, CARMIL1, TFEB, SLC36A1, ZDHHC9, CTSS, CSF2, STX19, NR1I2, ATG7, CD99, DNAH8, DAB2, WIPI2, HCFC2, LRRC8E, BMPER, INPP4A, KCNK5, SLCO4A1, ARF1, LRRC8B, LRRC8D, CD55, RAB11FIP3,
LRRC8C, FGD1, PIP5K1A, CD209, IQGAP2, BIN1, AQP6, RIPK3, MYO1G, VPS33A, GIT2, VPS51, VAMP3, VPS33B, TMEM175, CD300LF, SLC17A5, RAB7B, CMTM6, ZNF185, MARCHF1, AQP11, CCDC39, RAB11FIP2, IFI35,
WIPI1, ITIH4, RAB35, CD300A, FGL1, VAMP7

Link: http://amigo.geneontology.org/amigo/term/GO:0044353
